Organism: Rattus norvegicus
Source: Gene Ontology annotations
Aspect: molecular function
Evidence codes: ISO sequence orthology

Genes annotated directly (1):
- Neu3 (neuraminidase 3): enables, ISO

Further genes annotated to more specific terms (3):
Neu1 Neu4 Neu2

GO term: alpha-sialidase activity
Catalysis of the hydrolysis of alpha-glycosidic linkages in oligo- or poly(sialic) acids.
Identifier: GO:0016997
Parent terms: is a hydrolase activity, hydrolyzing O-glycosyl compounds
Child terms with annotated genes: exo-alpha-sialidase activity (4)
